Organism: Homo sapiens
Source: ChEA3 tissue library, retina
Content: genes co-expressed with the factor in samples of this tissue

Co-expressed genes (300):
VAT1L CRY2 ABCG1 CERS4 ASB13 TECPR2 SLC25A42 AP3S2 ATP6V0E2 SEC14L2 SPRYD3 OGDHL CDR2 RNF150 RLBP1 SLC45A4 LIN7A TMEM38A SLC23A2 ST3GAL5 SMIM10L2A MPC1 ACP5 ST6GALNAC2 TSR2
TADA2B C3orf18 PLAAT5 SLC38A3 CYB5R1 DBP PRNP PLEKHO2 GTPBP1 PLA2G5 CA11 ASAH1 MTCL1 FAM149A SMIM10L2B XK SNX25 BCL2L13 NALCN OSBP2 OSBPL1A DCAF11 AIFM3 MEGF9 ADD3
SNRPN CBX7 USP11 MDH1 WLS GLUL PNMA8B ERLEC1 BTD VPS11 SYS1 PAQR4 COXFA4 SLC46A3 PEBP1 SLC25A4 ARPIN-AP3S2 GPR137B CLSTN1 CREBL2 GPR108 PPM1H OSCP1 TSPYL1 ZMYND12
RGR PHYHD1 CD99L2 GMNC TMEM167B NAPA PTP4A3 CISD1 PTN TMEM9B AGPAT3 KCNAB1 CFAP410 GDPD5 SHROOM2 KCTD2 MPP2 SOD1 IFT46 FRZB ACO2 GLS2 RP11-454P7.3 STK39 R3HCC1
ITM2C LYRM9 UFSP2 VPREB3 UQCRC2 ZSCAN18 C16orf96 UQCRB CLCN4 RRAGD CRYL1 APOE PHYH NDUFA1 LRRC23 ATPAF1 ENPP5 NAP1L2 UNC5B SEPTIN8 LAPTM4B AKTIP GNG7 CNGB3 MXRA7
SERPINI1 RHBDD2 RETREG2 NDUFA6 B4GAT1 LINGO4 PFKFB2 B4GALT6 WDTC1 SLC22A17 NR3C2 URGCP ATP6V1E1 LGALS12 RDH11 MRPL54 PPP1R3F RP11-1134I14.4 UQCR10 ENPP4 NUDT12 LMTK1 TSPAN3 MAPK3 LRRC43
ADPRH KIF1A MAOB NDUFC1 ITPKC GBA2 ARMC9 SYNGR1 CLU PER3 TMEM230 GABARAPL1 SLC7A2 TTYH2 TLCD5 TOMM7 NUDT16L1 CREG1 HDAC11 FAM53B MOAP1 WDR37 PDXP PNMA8A TTC39C
PIGH MAN2A2 EGF CDC42EP4 SPTBN2 RASSF2 LPL ITPK1 ABCA7 KIF3B SETD3 VWA5A DCAKD SLC16A11 ADIPOR1 SELENOW NKAPL ABCD2 PLEKHB1 FAM120AOS CACNB2 DNAL4 LDHD BSCL2 SCAMP5
TTLL1 RAB18 INPP5A GET1 IGSF8 TMEM59 TSHZ1 COPS4 PPP3CC MYH14 MPI BEX2 GUCA1A AQP4 TOM1L2 ALDOC ABCD3 ZNF564 RBM11 KCNJ4 IGIP RP11-343C2.11 AC007325.4 TRAPPC9 PEX14
METTL24 ATP1B1 SGMS1 CPEB4 SUMO3 PKIG DMRTC1B CLUL1 GOT2 AP1B1 RNF13 IFT70A GABRD PLEKHB2 KAT14 CA2 IL34 CCDC87 JDP2 TRDN MEIS3P1 GLB1L2 ARL6IP5 MAPK4 PI4KA
SLC12A5 PDE6A HTRA1 MORN5 GRK1 MBTPS1 SLC25A11 DNAJC5 AK1 PLA2G6 REEP5 HIGD1A CNGA1 RAB3IP SARAF SORL1 FRMD5 RP11-204M4.2 SASH1 HLF FSCN2 CAMSAP3 PHLPP2 RGS9BP PPM1B
TMEM63B FBXW4 IPO13 FAM174A CFI ADD1 ZBTB4 TOB1 ATP2B2 IMPG1 PRKCZ C16orf86 PDE6B PRDX2 KCNJ12 PRPH2 SLC6A8 CNKSR2 ZNF784 USP51 ZDHHC2 SERINC4 SOWAHA LYZL4 ANO5

Transcription factor: TEF (TEF transcription factor, PAR bZIP family member)
